ADA (Homo sapiens): relations recorded in curated interaction databases

ADA interacts with ACP1 (BioGRID) [PMID 26344197]; ACTB (BioGRID) [PMID 26186194]; ACTBL2 (IntAct/BioGRID) [PMID 28514442]; ADORA1 (BioGRID/HPRD) [PMID 9247966, 12150791]; ADORA2A (BioGRID/HPRD) [PMID 11125033]; ADORA2B (HPRD) [PMID 11125033]; AHCY (IntAct) [PMID 28877994]; APRT (BioGRID) [PMID 26344197]; ATXN2 (BioGRID) [PMID 26344197]; ATXN2L (BioGRID) [PMID 26344197]; CER1 (BioGRID) [PMID 33961781]; CLIC1 (BioGRID) [PMID 31536960]; CLIC4 (BioGRID) [PMID 31536960]; CTTN (IntAct) [PMID 28877994]; DDAH1 (BioGRID) [PMID 31536960]; DNAJB11 (BioGRID) [PMID 33957083]; DPP4 (BIND/DIP/BioGRID/HPRD) [PMID 8568233, 11772392, 15695814, 26209915, 34709727]; DRD1 (BioGRID/HPRD) [PMID 12150791]; FAP (BioGRID) [PMID 26209915]; FEN1 (BioGRID) [PMID 31536960]; GLOD4 (BioGRID) [PMID 31536960]; GPI (BioGRID) [PMID 31536960]; GRB2 (BIND/HPRD) [PMID 9299436]; HDHD3 (BioGRID) [PMID 31536960]; HINT2 (BioGRID) [PMID 31536960].
ADA interacts with HNRNPA1 (BioGRID) [PMID 25324306]; MCM2 (BioGRID) [PMID 25963833]; MPI (BioGRID) [PMID 33961781]; NAPA (IntAct) [PMID 28877994]; NAPG (IntAct) [PMID 28877994]; NDUFAB1 (BioGRID) [PMID 31536960]; NR3C1 (BioGRID/HPRD) [PMID 9154805]; PARK7 (BioGRID) [PMID 31536960]; PHGDH (IntAct) [PMID 28877994]; PIAS2 (IntAct/BioGRID) [PMID 21988832]; PLEKHA7 (IntAct) [PMID 28877994]; POTEF (IntAct/BioGRID) [PMID 26186194, 28514442, 33961781]; RIGI (BioGRID) [PMID 32513696]; RPN1 (IntAct) [PMID 28877994]; RPRD1B (IntAct) [PMID 28877994]; RPSA (IntAct) [PMID 28877994]; RRBP1 (IntAct) [PMID 28877994]; RSPRY1 (IntAct) [PMID 28877994]; SAFB (IntAct) [PMID 28877994]; SDC4 (IntAct) [PMID 28877994]; SEC13 (IntAct) [PMID 28877994]; SEC23A (IntAct) [PMID 28877994]; SEC23B (IntAct) [PMID 28877994]; SEC24C (IntAct) [PMID 28877994]; SEH1L (IntAct) [PMID 28877994].
ADA interacts with SEMA7A (IntAct) [PMID 28877994]; SEPHS1 (IntAct) [PMID 28877994]; SEPTIN2 (IntAct) [PMID 28877994]; SEPTIN7 (IntAct) [PMID 28877994]; SERPINB5 (BioGRID) [PMID 26344197]; SERPINH1 (IntAct) [PMID 28877994]; SET (IntAct) [PMID 28877994]; SETD1A (IntAct) [PMID 28877994]; SF1 (IntAct) [PMID 28877994]; SFPQ (IntAct) [PMID 28877994]; SGCD (IntAct/BioGRID) [PMID 21988832]; SGF29 (IntAct) [PMID 28877994]; SGTA (IntAct) [PMID 28877994]; SH3GL1 (IntAct) [PMID 28877994]; SH3KBP1 (IntAct) [PMID 28877994]; SHKBP1 (IntAct) [PMID 28877994]; SIPA1L3 (IntAct) [PMID 28877994]; SLBP (IntAct) [PMID 28877994]; SMN1 (IntAct) [PMID 28877994]; SMN2 (IntAct) [PMID 28877994]; SMTN (IntAct) [PMID 28877994]; SNRNP70 (IntAct) [PMID 28877994]; SNW1 (IntAct) [PMID 28877994]; SNX9 (IntAct) [PMID 28877994]; SORBS1 (IntAct) [PMID 28877994].
ADA interacts with SORBS2 (IntAct) [PMID 28877994]; SPINT1 (IntAct) [PMID 28877994]; SPTAN1 (IntAct) [PMID 28877994]; SPTBN1 (IntAct) [PMID 28877994]; SQSTM1 (IntAct) [PMID 28877994]; SRC (IntAct) [PMID 28877994]; SRRM2 (IntAct) [PMID 28877994]; SRRT (IntAct) [PMID 28877994]; SSR1 (IntAct) [PMID 28877994]; STOML2 (IntAct) [PMID 28877994]; STON2 (IntAct) [PMID 28877994]; TERF2IP (IntAct/BioGRID) [PMID 21044950]; TINF2 (IntAct/BioGRID) [PMID 21044950]; TRIM67 (BioGRID) [PMID 36215168].
ADA is in a complex with ATXN7L1 (CORUM) [PMID 26468280]; ATXN7L2 (CORUM) [PMID 26468280]; ATXN7L3 (CORUM) [PMID 26468280]; DPP4 (CORUM) [PMID 518903]; KAT2A (CORUM) [PMID 26468280]; SGF29 (CORUM) [PMID 26468280]; SUPT20H (CORUM) [PMID 26468280]; SUPT3H (CORUM) [PMID 26468280]; SUPT7L (CORUM) [PMID 26468280]; TADA2B (CORUM) [PMID 26468280]; TADA3 (CORUM) [PMID 26468280]; TAF10 (CORUM) [PMID 26468280]; TAF12 (CORUM) [PMID 26468280]; TAF5L (CORUM) [PMID 26468280]; TAF6L (CORUM) [PMID 26468280]; TAF9 (CORUM) [PMID 26468280]; TAF9B (CORUM) [PMID 26468280]; TRRAP (CORUM) [PMID 26468280]; USP22 (CORUM) [PMID 26468280].